# Cumulative Trauma Disorders

Organism: Homo sapiens
Source: Rat Genome Database disease ontology annotations
Evidence codes: ISO sequence orthology

Harmful and painful condition caused by overuse or overexertion of some part of the musculoskeletal system, often resulting from work-related physical activities. It is characterized by inflammation, pain, or dysfunction of the involved joints, bones, ligaments, and nerves.

Genes annotated directly (1):
- POSTN (periostin): ISO PMID:19620321

Further genes annotated to more specific terms (2):
- COMP (cartilage oligomeric matrix protein)
- TTR (transthyretin)

Identifier: DOID:9004498
Synonyms: Cumulative Trauma Disorder; Overuse Injuries; Overuse Injury; Overuse Syndrome; Overuse Syndromes; Repetition Strain Injuries
Parent terms: is a Sprains and Strains
Child terms with annotated genes: carpal tunnel syndrome (2)
